scale primordium
Danio rerio, ZFIN single-gene phenotypes, by affected structure or process

A portion of tissue that gives rise to the scale.  At the  initial stages the primordium  is composed of an accumulation of fibroblast below the basil epidermis.   As the primordium develops the epidermis over the fibroblast alters: the basal epidermal cells become cuboidal and narrow, the collagen matrix remodels and the hemidesmosomes disappear.

Identifier: ZFA:0001704
Synonyms: scale primordia 
Parent terms: is a anatomical entity; is a portion of tissue; part of dermis
Aspect: zebrafish anatomy

Genes whose perturbation gives this phenotype (5):
- dio2 (iodothyronine deiodinase 2): (spatial pattern) dio2<vp42rc1/vp42rc1>; b1212Tg ZDB-PUB-210606-3
- eda (ectodysplasin A): (absent) eda<dt1261/dt1261>; b1212Tg; ia5Tg (AB) ZDB-PUB-180718-7; (absent) eda<dt1261/dt1261>; b1212Tg (AB) ZDB-PUB-180718-7
- gh1 (growth hormone 1): (spatial pattern) gh1<wp22e1/wp22e1>; b1212Tg ZDB-PUB-210606-3
- snap29 (synaptosome associated protein 29): (morphology) snap29<sa13359/sa13359> ZDB-PUB-190206-10
- thrab (thyroid hormone receptor alpha b): (spatial pattern) thrab<vp31rc1/vp31rc1>; b1212Tg ZDB-PUB-210606-3
